# auxin efflux transmembrane transporter activity

Organism: Arabidopsis thaliana
Source: Gene Ontology annotations
Aspect: molecular function
Evidence codes: IBA biological aspect of ancestor; IDA direct assay; IEA electronic annotation; IMP mutant phenotype; ISS sequence or structural similarity

Enables the transfer of auxin, from one side of a membrane to the other, out of a cell.

Genes annotated directly (17):
- ABCB1 (ATP binding cassette subfamily B1): enables, IDA PMID:16212599; IDA PMID:39497419; IEA
- ABCB11 (P-glycoprotein 11): enables, IMP PMID:35528937; IEA
- ABCB19 (ATP binding cassette subfamily B19): enables, IDA PMID:16601150; IDA PMID:38513023; IEA
- ABCB20 (P-glycoprotein 20): enables, IMP PMID:35528937; IEA
- ABCB21 (P-glycoprotein 21): enables, IDA PMID:23147222; IEA
- ABCB4 (ATP binding cassette subfamily B4): enables, IDA PMID:23147222; IEA
- ABCB6 (P-glycoprotein 6): enables, IMP PMID:35528937; IEA
- ABCG37 (pleiotropic drug resistance 9): enables, IMP PMID:16877699; IDA PMID:20498067
- AT1G71090 (Auxin efflux carrier family protein): enables, IMP PMID:22504182; IBA
- AT2G17500 (Auxin efflux carrier family protein): enables, IMP PMID:22504182; IBA
- AT5G01990 (Auxin efflux carrier family protein): enables, IBA
- AT5G65980 (Auxin efflux carrier family protein): enables, IBA
- EIR1 (Auxin efflux carrier family protein): enables, IDA PMID:9844024; IBA
- PEN3: enables, IDA PMID:20498067
- PIN1 (Auxin efflux carrier family protein): enables, IDA PMID:35917925; IMP PMID:9856939; IBA
- PIN3 (Auxin efflux carrier family protein): enables, IDA PMID:35917926; IMP PMID:36648165; IBA
- PIN7 (Auxin efflux carrier family protein): enables, IDA PMID:16601150; IBA

Genes annotated directly: enables, IEA (6):
- ABCB12 (P-glycoprotein 12)
- ABCB13 (P-glycoprotein 13)
- ABCB3 (P-glycoprotein 3)
- ABCB5 (P-glycoprotein 5)
- ABCB7 (P-glycoprotein 7)
- ABCB9 (P-glycoprotein 9)

Genes annotated directly: enables, ISS; IBA (4):
- PIN4 (Auxin efflux carrier family protein)
- PIN5 (Auxin efflux carrier family protein)
- PIN6 (Auxin efflux carrier family protein)
- PIN8 (Auxin efflux carrier family protein)

Identifier: GO:0010329
Parent terms: is a auxin transmembrane transporter activity
